Phenotype: Abnormality of the musculature of the lower limbs
Species: Homo sapiens
Database: Human Phenotype Ontology gene annotations
Identifier: HP:0001437
Parent terms: is a Abnormality of the lower limb; is a Abnormal appendicular muscle morphology
Child terms with annotated genes: Abnormal calf musculature morphology (74); Abnormality of the foot musculature (12); Abnormality thigh musculature morphology (20); Muscle hypertrophy of the lower extremities (58); Leg muscle stiffness (16)

Genes with this phenotype in their diseases (3):
- DKK1 (dickkopf Wnt signaling pathway inhibitor 1): Arnold-Chiari malformation type I (ORPHA:268882, occasional)
- HACE1 (HECT domain and ankyrin repeat containing E3 ubiquitin protein ligase 1): Spastic paraplegia-severe developmental delay-epilepsy syndrome (ORPHA:464282)
- VCP (valosin containing protein): Adult-onset distal myopathy due to VCP mutation (ORPHA:329478, frequent)

Further genes annotated to more specific terms (109):
ABCD1, ADSS1, ANO10, ANO5, AR, ARHGAP19, ATP13A2, ATP2A2, BIN1, BSCL2, CAPN3, CAV3, CHCHD10, CIDEC, CLCN1, CNBP, CRPPA, DAG1, DARS2, DES, DHX16, DMD, DNAJC6, DNM2, DPM3,
DST, DYNC1H1, DYSF, EMD, FBN2, FHL1, FKRP, FKTN, FLNC, FRG1, GMPPB, GNE, HINT1, HMGCR, HNRNPA1, HNRNPDL, HSPB8, ITPR1, KCNA1, KIF1A, KIF5A, KLHL9, LAMA2, LARGE1, LDB3,
LIMS2, LMNA, LMX1B, LTBP4, MAP3K20, MATR3, MICU1, MT-ATP6, MTMR14, MYF6, MYH7, NEB, NEFL, PI4KA, PLEC, PLIN1, PMP22, PNPLA2, PODXL, POMGNT1, POMGNT2, POMK, POMT1, POMT2, POPDC3,
PPARG, RASA1, REEP1, RTN2, RYR1, SACS, SGCA, SGCB, SGCD, SGCG, SLC25A1, SMN1, SMN2, SNUPN, SPAST, SPG11, SPTLC1, SRY, SYNE1, SYNE2, SYNJ1, TCAP, TMEM43, TRIM32, TRIM63,
TRPV4, TTN, UNC45B, VAMP1, VAPB, VMA21, VPS13A, WASHC5, ZFYVE26
